GO term: carbon fixation
Species: Dictyostelium discoideum
Database: Gene Ontology annotations
Description: A metabolic process in which carbon (usually derived from carbon dioxide) is incorporated into organic compounds (usually carbohydrates).
Identifier: GO:0015977
Synonyms: autotrophic CO2 fixation; autotrophic CO2 fixation pathway; autotrophy
Parent terms: is a metabolic process
Aspect: biological process
Evidence codes: IEA electronic annotation

Genes annotated directly (1):
- DDB_G0287723 (hypothetical protein): involved in, IEA
